# regulation of viral entry into host cell (GO:0046596)

Organism: Mus musculus
Source: miEAA, GO Annotations indirect mature

microRNAs (26):
mmu-miR-1930-5p, mmu-miR-466i-3p, mmu-miR-7b-5p, mmu-miR-362-3p, mmu-miR-324-3p, mmu-miR-466a-5p, mmu-miR-743a-3p, mmu-miR-7042-3p, mmu-miR-9-5p, mmu-miR-467f, mmu-miR-1198-5p, mmu-miR-466q, mmu-miR-15a-5p, mmu-miR-466f-3p, mmu-miR-743b-3p, mmu-miR-466e-5p, mmu-miR-669f-3p, mmu-miR-466p-5p, mmu-miR-1187, mmu-miR-467g, mmu-let-7b-5p, mmu-miR-511-3p, mmu-miR-669c-3p, mmu-miR-541-5p, mmu-miR-329-3p,
mmu-miR-664-3p
